# rno00565 Ether lipid metabolism

Organism: Rattus norvegicus
Source: miEAA, miRWalk Pathways mature

microRNAs (1):
rno-miR-338-3p
